Disease: lymphoproliferative syndrome
Species: Saccharomyces cerevisiae S288C
Database: Alliance of Genome Resources disease annotations
Description: A primary immunodeficiency disease characterized by immune dysregulation typically after viral infection, usually associated with Epstein-Barr viral infection.
Identifier: DOID:0060704
Synonyms: combined immunodeficiency due to ITK deficiency; Duncan's syndrome; Duncan disease; EBVS; Epstein Barr Virus Induced Lymphoproliferative Disease In Males; Epstein Barr Virus Infection, Familial Fatal
Parent terms: is a primary immunodeficiency disease; is a lymphatic system disease; is a Immunoproliferative Disorders
Child terms with annotated genes: lymphoma (81); X-linked immunodeficiency with magnesium defect, Epstein-Barr virus infection, and neoplasia (2); sarcoidosis (6); agammaglobulinemia (7); autoimmune lymphoproliferative syndrome (1); infectious mononucleosis (2); Granuloma (1); Lymphangiomyoma (8); multiple myeloma (27)
Evidence codes: IEA electronic annotation

Associated genes (3):
- SMF1 (divalent metal ion transporter SMF1): implicated via orthology, IEA based on SLC11A1 (Hsa)
- SMF2 (divalent metal ion transporter SMF2): implicated via orthology, IEA based on SLC11A1 (Hsa)
- SMF3 (putative divalent metal ion transporter SMF3): implicated via orthology, IEA based on SLC11A1 (Hsa)

Further genes annotated to more specific terms (100):
- AAH1 (adenine deaminase)
- ACS1 (acetate--CoA ligase 1)
- ACS2 (acetate--CoA ligase ACS2)
- ADK2 (adenylate kinase ADK2)
- ADP1 (putative ATP-dependent permease ADP1)
- BAS1 (Bas1p)
- BDF1 (chromatin-binding protein BDF1)
- BDF2 (Bdf2p)
- BIG1 (Big1p)
- CBF5 (pseudouridine synthase CBF5)
- CDC21 (thymidylate synthase)
- CTS2 (putative chitinase)
- CUP9 (Cup9p)
- CYC8 (transcription regulator CYC8)
- DFR1 (dihydrofolate reductase)
- DIS3 (exosome catalytic subunit DIS3)
- DNL4 (DNA ligase (ATP) DNL4)
- DOT1 (histone methyltransferase DOT1)
- EMI2 (putative glucokinase)
- EMP70 (Emp70p)
- ESBP6 (Esbp6p)
- EST2 (telomerase reverse transcriptase)
- FRE7 (putative ferric-chelate reductase)
- GCY1 (glycerol 2-dehydrogenase (NADP(+)) GCY1)
- GLC7 (type 1 serine/threonine-protein phosphatase catalytic subunit GLC7)
- GLK1 (glucokinase)
- GLR1 (glutathione-disulfide reductase GLR1)
- GLT1 (glutamate synthase (NADH))
- GRE3 (trifunctional aldehyde reductase/xylose reductase/glucose 1-dehydrogenase (NADP(+)))
- GTR2 (Gtr2p)
- GTT2 (glutathione transferase GTT2)
- HAM1 (nucleoside triphosphate pyrophosphohydrolase HAM1)
- HDA1 (histone deacetylase HDA1)
- HHO1 (histone H1)
- HMX1 (Hmx1p)
- HRD3 (ubiquitin ligase complex subunit HRD3)
- HXK1 (hexokinase 1)
- HXK2 (hexokinase 2)
- JHD1
- LHS1 (Hsp70 family chaperone LHS1)
- MAD1 (coiled-coil domain-containing protein MAD1)
- MCM1 (transcription factor MCM1)
- MEC1 (protein kinase MEC1)
- MET12 (methylenetetrahydrofolate reductase (NAD(P)H) MET12)
- MET13 (methylenetetrahydrofolate reductase (NAD(P)H) MET13)
- MHT1 (S-adenosylmethionine-homocysteine S-methyltransferase MHT1)
- MRL1 (Mrl1p)
- MSN5 (karyopherin MSN5)
- NGK1 (hexokinase)
- NUP100 (FG-nucleoporin NUP100)
- NUP116 (FG-nucleoporin NUP116)
- NUP145 (nucleocytoplasmic transporter NUP145)
- NUP2 (nucleoporin NUP2)
- OST3 (dolichyl-diphosphooligosaccharide--protein glycotransferase OST3)
- OST6 (dolichyl-diphosphooligosaccharide--protein glycotransferase)
- PGI1 (glucose-6-phosphate isomerase)
- PKC1 (protein kinase C)
- PRE3 (proteasome core particle subunit beta 1)
- PTP1 (tyrosine protein phosphatase PTP1)
- RAD10 (DNA repair protein RAD10)
- RAD3 (TFIIH/NER complex ATP-dependent 5'-3' DNA helicase subunit RAD3)
- RAD54 (DNA-dependent ATPase RAD54)
- RAD57 (putative DNA-dependent ATPase RAD57)
- RDH54 (DNA-dependent ATPase RDH54)
- RPD3 (histone deacetylase RPD3)
- RPL10 (60S ribosomal protein uL16 RPL10)
- RPL11A (60S ribosomal protein uL5 RPL11A)
- RPL11B (60S ribosomal protein uL5 RPL11B)
- RPL5 (60S ribosomal protein uL18 RPL5)
- RPS15 (40S ribosomal protein uS19 RPS15)
- RRP4 (exosome non-catalytic core subunit RRP4)
- SEC61 (translocon subunit SEC61)
- SET2 (histone methyltransferase SET2)
- SME1 (mRNA splicing protein SME1)
- SOD2 (superoxide dismutase SOD2)
- SSA1 (Hsp70 family ATPase SSA1)
- SSA2 (Hsp70 family chaperone SSA2)
- SSA3 (Hsp70 family ATPase SSA3)
- SSA4 (Hsp70 family chaperone SSA4)
- SSH1 (Ssh1p)
- STE4 (G protein subunit beta)
- STE6 (ATP-binding cassette a-factor transporter STE6)
- TDH1 (glyceraldehyde-3-phosphate dehydrogenase (phosphorylating) TDH1)
- TDH2 (glyceraldehyde-3-phosphate dehydrogenase (phosphorylating) TDH2)
- TDH3 (glyceraldehyde-3-phosphate dehydrogenase (phosphorylating) TDH3)
- TEL1 (DNA-binding protein kinase TEL1)
- TEP1 (putative phosphatidylinositol-3,4,5-trisphosphate 3-phosphatase)
- TMN2 (Tmn2p)
- TRE2 (putative zinc metalloprotease)
- TSC10 (3-dehydrosphinganine reductase)
- TSC11 (TORC2 complex subunit TSC11)
- TSR1 (small subunit rRNA maturation protein TSR1)
- VMA2 (H(+)-transporting V1 sector ATPase subunit B)
- VMA21 (Vma21p)
- VPS70 (putative zinc metalloprotease)
- YCF1 (ATP-binding cassette glutathione S-conjugate transporter YCF1)
- YJR096W (aldo-keto reductase superfamily protein)
- YKE4 (Zn(2+) transporter YKE4)
- YKU80 (ATP-dependent DNA helicase YKU80)
- YPR1 (trifunctional aldehyde reductase/carbonyl reductase (NADPH)/glucose 1-dehydrogenase (NADP(+)) YPR1)
